Organism: Homo sapiens
Source: GeneSigDB
Tissue: Liver
Study organism: Human
Platform: affy_U133A
Source paper: PMID 15342952, Table41

Genes (61):
- AC011472.1
- AP001468.1
- ASAH1 (N-acylsphingosine amidohydrolase 1)
- ASNS (asparagine synthetase (glutamine-hydrolyzing))
- ASS1 (argininosuccinate synthase 1)
- BTG1 (BTG anti-proliferation factor 1)
- CAPN3 (calpain 3)
- CCN2 (cellular communication network factor 2)
- CCNG2 (cyclin G2)
- CEMIP (cell migration inducing hyaluronidase 1)
- DDIT4 (DNA damage inducible transcript 4)
- DEPP1 (DEPP autophagy regulator 1)
- DHCR7 (7-dehydrocholesterol reductase)
- DIO1 (iodothyronine deiodinase 1)
- DLK1 (delta like non-canonical Notch ligand 1)
- DNAJC12 (DnaJ heat shock protein family (Hsp40) member C12)
- ELOVL6 (ELOVL fatty acid elongase 6)
- ERG28 (ergosterol biosynthesis 28 homolog)
- F7 (coagulation factor VII)
- FABP1 (fatty acid binding protein 1)
- FNDC4 (fibronectin type III domain containing 4)
- GDF15 (growth differentiation factor 15)
- GDPD3 (glycerophosphodiester phosphodiesterase domain containing 3)
- GRN (granulin precursor)
- HMGCR (3-hydroxy-3-methylglutaryl-CoA reductase)
- HMGCS1 (3-hydroxy-3-methylglutaryl-CoA synthase 1)
- HPN (hepsin)
- IGFBP1 (insulin like growth factor binding protein 1)
- IL6R (interleukin 6 receptor)
- INHBE (inhibin subunit beta E)
- ITIH3 (inter-alpha-trypsin inhibitor heavy chain 3)
- LIPA (lipase A, lysosomal acid type)
- LPIN1 (lipin 1)
- LSS (lanosterol synthase)
- NR0B2 (nuclear receptor subfamily 0 group B member 2)
- NUPR1 (nuclear protein 1, transcriptional regulator)
- OPTN (optineurin)
- ORAI3 (ORAI calcium release-activated calcium modulator 3)
- PHYH (phytanoyl-CoA 2-hydroxylase)
- PNPLA3 (patatin like domain 3, 1-acylglycerol-3-phosphate O-acyltransferase)
- PRSS8 (serine protease 8)
- PSPH (phosphoserine phosphatase)
- S100P (S100 calcium binding protein P)
- SCD (stearoyl-CoA desaturase)
- SERPINA3 (serpin family A member 3)
- SLC7A11 (solute carrier family 7 member 11)
- SLCO4C1 (solute carrier organic anion transporter family member 4C1)
- SMPDL3A (sphingomyelin phosphodiesterase acid like 3A)
- SPINK1 (serine peptidase inhibitor Kazal type 1)
- SPON2 (spondin 2)
- SQLE (squalene epoxidase)
- STX3 (syntaxin 3)
- SULT2A1 (sulfotransferase family 2A member 1)
- TM7SF2 (transmembrane 7 superfamily member 2)
- TPP1 (tripeptidyl peptidase 1)
- TRAPPC6A (trafficking protein particle complex subunit 6A)
- TRIB3 (tribbles pseudokinase 3)
- TRPV2 (transient receptor potential cation channel subfamily V member 2)
- TTR (transthyretin)
- WIPI1 (WD repeat domain, phosphoinositide interacting 1)
- YPEL5 (yippee like 5)

Signature: Liver_Sawada05_74genes
TABLE 4 Category/Function of Up-Regulated Phospholipidosis-Related Genes Note. The above probe sets were up-regulated by more than 6 out of 12 compounds that induced phospholipidosis. The category/function of each probe set was obtained from the NetAffx and HumanPSD databases. The two columns on the far right indicate the number of compounds out of 12 that up-regulated genes in HepG2 cells after 6 or 24 h of treatment.
